amylase activity
Drosophila melanogaster, Gene Ontology annotations

Catalysis of the hydrolysis of amylose or an amylose derivative.

Identifier: GO:0016160
Parent terms: is a hydrolase activity, hydrolyzing O-glycosyl compounds
Child terms with annotated genes: alpha-amylase activity (3)
Aspect: molecular function
Evidence codes: ISS sequence or structural similarity

Genes annotated directly (1):
- Amyrel (Amylase related): enables, ISS

Further genes annotated to more specific terms (2):
- Amy-d (Amylase distal)
- Amy-p (Amylase proximal)
